negative regulation of extrinsic apoptotic signaling pathway via death domain receptors
Xenopus tropicalis, Gene Ontology annotations

Any process that stops, prevents or reduces the frequency, rate or extent of extrinsic apoptotic signaling pathway via death domain receptors.

Identifier: GO:1902042
Synonyms: down regulation of extrinsic apoptotic signaling pathway via death domain receptors; down-regulation of extrinsic apoptotic signaling pathway via death domain receptors; downregulation of extrinsic apoptotic signaling pathway via death domain receptors
Parent terms: is a regulation of extrinsic apoptotic signaling pathway via death domain receptors; is a negative regulation of extrinsic apoptotic signaling pathway
Regulates: negatively regulates extrinsic apoptotic signaling pathway via death domain receptors
Aspect: biological process
Evidence codes: IBA biological aspect of ancestor

Genes annotated directly: involved in, IBA (6):
- faim (Fas apoptotic inhibitory molecule)
- faim2 (Fas apoptotic inhibitory molecule 2)
- grina (glutamate ionotropic receptor NMDA type subunit associated protein 1)
- rffl (ring finger and FYVE-like domain containing E3 ubiquitin protein ligase)
- rnf34 (ring finger protein 34, E3 ubiquitin protein ligase)
- tmbim1 (transmembrane BAX inhibitor motif containing 1)
